Organism: Homo sapiens
Source: Harmonizome dataset GeneRIF Biological Term Annotations
Set type: biological term
Association: gene-biological term associations from literature-supported statements describing functions of genes
Measurement: association by literature curation

Genes (103):
- LPAR1 (lysophosphatidic acid receptor 1)
- ADCY2 (adenylate cyclase 2)
- STK3 (serine/threonine kinase 3)
- CD200 (CD200 molecule)
- CLASP2 (cytoplasmic linker associated protein 2)
- TNFRSF11B (TNF receptor superfamily member 11b)
- ECPAS (Ecm29 proteasome adaptor and scaffold)
- ITK (IL2 inducible T cell kinase)
- MSH2 (mutS homolog 2)
- RAB11FIP4 (RAB11 family interacting protein 4)
- ADRB2 (adrenoceptor beta 2)
- DCP2 (decapping mRNA 2)
- SEH1L (SEH1 like nucleoporin)
- CDKN1A (cyclin dependent kinase inhibitor 1A)
- SELPLG (selectin P ligand)
- ITGA6 (integrin subunit alpha 6)
- BANF1 (barrier to autointegration nuclear assembly factor 1)
- IL7R (interleukin 7 receptor)
- RCC1 (regulator of chromosome condensation 1)
- DCP1A (decapping mRNA 1A)
- KCNQ1 (potassium voltage-gated channel subfamily Q member 1)
- TGFB1 (transforming growth factor beta 1)
- RIT2 (Ras like without CAAX 2)
- EPAS1 (endothelial PAS domain protein 1)
- MAP3K5 (mitogen-activated protein kinase kinase kinase 5)
- F5 (coagulation factor V)
- STK4 (serine/threonine kinase 4)
- CBX5 (chromobox 5)
- NPFFR2 (neuropeptide FF receptor 2)
- NOS2 (nitric oxide synthase 2)
- SIRT1 (sirtuin 1)
- MSH6 (mutS homolog 6)
- ITGB4 (integrin subunit beta 4)
- IDUA (alpha-L-iduronidase)
- PAK1 (p21 (RAC1) activated kinase 1)
- STAT1 (signal transducer and activator of transcription 1)
- CHEK1 (checkpoint kinase 1)
- KCNE1 (potassium voltage-gated channel subfamily E regulatory subunit 1)
- F7 (coagulation factor VII)
- YWHAQ (tyrosine 3-monooxygenase/tryptophan 5-monooxygenase activation protein theta)
- FNBP1 (formin binding protein 1)
- NMD3 (NMD3 ribosome export adaptor)
- NUP98 (nucleoporin 98 and 96 precursor)
- RAB8A (RAB8A, member RAS oncogene family)
- ZAP70 (zeta chain of T cell receptor associated protein kinase 70)
- KCNK2 (potassium two pore domain channel subfamily K member 2)
- ADCY4 (adenylate cyclase 4)
- EXOC6B (exocyst complex component 6B)
- GNAS (GNAS complex locus)
- CLASP1 (cytoplasmic linker associated protein 1)
- BRCA1 (BRCA1 DNA repair associated)
- EGFR (epidermal growth factor receptor)
- XPO1 (exportin 1)
- GRB2 (growth factor receptor bound protein 2)
- LCP2 (lymphocyte cytosolic protein 2)
- S100A11 (S100 calcium binding protein A11)
- SNW1 (SNW domain containing 1)
- SULT2A1 (sulfotransferase family 2A member 1)
- SPTBN5 (spectrin beta, non-erythrocytic 5)
- ARF6 (ARF GTPase 6)
- CRHR1 (corticotropin releasing hormone receptor 1)
- ADRB1 (adrenoceptor beta 1)
- WEE1 (WEE1 G2 checkpoint kinase)
- HMGB1 (high mobility group box 1)
- F2 (coagulation factor II, thrombin)
- CREBBP (CREB binding lysine acetyltransferase)
- EHMT2 (euchromatic histone lysine methyltransferase 2)
- GLDC (glycine decarboxylase)
- TRAF6 (TNF receptor associated factor 6)
- DEFB119 (defensin beta 119)
- IKBKG (inhibitor of nuclear factor kappa B kinase regulatory subunit gamma)
- TNFRSF10B (TNF receptor superfamily member 10b)
- ESR1 (estrogen receptor 1)
- AGO2 (argonaute RISC catalytic component 2)
- CNR2 (cannabinoid receptor 2)
- TNFSF11 (TNF superfamily member 11)
- CRHR2 (corticotropin releasing hormone receptor 2)
- KCNE2 (potassium voltage-gated channel subfamily E regulatory subunit 2)
- EDC4 (enhancer of mRNA decapping 4)
- HCRT (hypocretin neuropeptide precursor)
- CFTR (CF transmembrane conductance regulator)
- KDM1A (lysine demethylase 1A)
- MAPK8 (mitogen-activated protein kinase 8)
- MAP4K2 (mitogen-activated protein kinase kinase kinase kinase 2)
- EXOC7 (exocyst complex component 7)
- TLR4 (toll like receptor 4)
- SPP1 (secreted phosphoprotein 1)
- FGG (fibrinogen gamma chain)
- JUN (Jun proto-oncogene, AP-1 transcription factor subunit)
- EMD (emerin)
- CRH (corticotropin releasing hormone)
- RBM25 (RNA binding motif protein 25)
- FZD2 (frizzled class receptor 2)
- SKAP1 (src kinase associated phosphoprotein 1)
- CD200R1 (CD200 receptor 1)
- GPSM3 (G protein signaling modulator 3)
- AGO1 (argonaute RISC component 1)
- TRPV1 (transient receptor potential cation channel subfamily V member 1)
- APC (APC regulator of Wnt signaling pathway)
- WASL (WASP like actin nucleation promoting factor)
- TNF (tumor necrosis factor)
- SELP (selectin P)
- FBXO5 (F-box protein 5)

Set: couple
